Set: NR2C2
Species: Homo sapiens
Database: Harmonizome dataset Pathway Commons Protein-Protein Interactions
Description: nuclear receptor subfamily 2, group C, member 2. This gene encodes a protein that belongs to the nuclear hormone receptor family. Members of this family act as ligand-activated transcription factors and function in many biological processes such as development, cellular differentiation and homeostasis. The activated receptor/ligand complex is translocated to the nucleus where it binds to hormone response elements of target genes. The protein encoded by this gene plays a role in protecting cells from oxidative stress and damage induced by ionizing radiation. The lack of a similar gene in mouse results in growth retardation, severe spinal curvature, subfertility, premature aging, and prostatic intraepithelial neoplasia (PIN) development. Alternative splicing results in multiple transcript variants encoding different isoforms. [provided by RefSeq, Apr 2014] (NCBI Entrez Gene Database, 7182)
Link: http://www.ncbi.nlm.nih.gov/gene/7182
Set type: interacting protein
Association: protein-protein associations from low-throughput or high-throughput protein-protein interaction data
Measurement: association by data aggregation

Genes (560):
ABCF1, ABCF3, ACIN1, ACTB, ACTL6A, ACTR1A, ACTR2, ADNP, AFG2A, AFG2B, AHNAK, ANAPC1, ANLN, ANXA7, AP1B1, AP3B1, APBB1IP, API5, AQR, AR, ARAP1, ARCN1, ARF4, ARF5, ARFGEF2,
ARHGEF1, ARHGEF2, ARID1A, ATM, ATR, ATRX, AURKA, AURKB, BABAM1, BAZ1A, BCAS2, BCL7C, BCLAF1, BLM, BRD8, BRIX1, BTAF1, BUB1, BUB1B, BUB3, BZW1, BZW2, CAND1, CAPG, CAPZA1,
CBLB, CCNB1, CCNT1, CCT2, CCT3, CCT4, CCT5, CCT6A, CCT7, CCT8, CD2AP, CDC16, CDC23, CDC27, CDC37, CDC5L, CDC73, CDK1, CDK12, CDK3, CDK9, CDKN2AIP, CHD1L, CHD3, CHD4,
CHD7, CHD8, CHEK1, CHERP, CHUK, CKAP5, CLP1, CNOT1, COPA, COPB1, COPB2, COPG1, COPG2, COPS3, COPS5, COPS6, CPNE3, CPSF1, CPSF2, CPSF3, CPSF4, CPSF7, CSE1L, CSK, CSTF3,
CTNNA1, CTTN, CUL1, CUL4B, DCAF1, DCTN1, DCTN2, DDB1, DDX1, DDX17, DDX19A, DDX19B, DDX21, DDX23, DDX39A, DDX39B, DDX3X, DDX41, DDX42, DDX46, DDX5, DEPDC7, DHX15, DHX8, DHX9,
DIAPH1, DIAPH3, DIDO1, DMAP1, DNAJA1, DNAJC13, DNM1L, DNM2, DNMT1, DOCK1, DOCK2, DPF2, DRG1, DSP, DYNC1H1, DYNC1LI2, EBNA1BP2, EEF1A1, EEFSEC, EFTUD2, EHD1, EHD4, EIF2S1, EIF2S2, EIF2S3,
EIF3E, EIF3G, EIF3H, EIF3I, EIF3L, EIF4A1, EIF4A3, EIF4G2, EIF5B, ELAVL1, ENAH, EPPK1, EPS8L2, ESR1, ETF1, ETV6, EXOC1, EXOC2, EXOC3, EXOC4, EXOC5, EXOC7, EXOSC10, EXOSC6, FANCI,
FASN, FEN1, FERMT1, FHOD1, FIP1L1, FKBP5, FUBP1, FUS, FYTTD1, G3BP2, GATAD2A, GATAD2B, GCN1, GEMIN4, GNA14, GSDME, GSPT1, GTF2I, GTF3C1, GTF3C2, GTF3C3, GTF3C4, GTPBP4, GULP1, HBS1L,
HDAC1, HDAC2, HDAC3, HDAC4, HDLBP, HELLS, HIP1R, HIRA, HLTF, HNF1A, HNF4A, HNRNPA0, HNRNPA1, HNRNPA2B1, HNRNPA3, HNRNPAB, HNRNPC, HNRNPD, HNRNPF, HNRNPH1, HNRNPK, HNRNPM, HNRNPR, HNRNPU, HSP90AA1,
HSP90AB1, HSP90B1, HSPA12A, HSPA5, HSPA8, HSPB1, HSPD1, HTATSF1, IK, IKBKB, ILF2, ILF3, ILK, INTS1, INTS12, INTS13, INTS3, IPO5, IPO9, IQGAP1, ITSN2, JAZF1, KDM1A, KHDRBS1, KIF11,
KIF21A, KIF27, KIF2C, KIF4A, KIFBP, KMT2D, KPNA1, KPNA2, KPNB1, KTI12, LDLRAP1, LIMS1, LMNA, LRRC40, LRRC47, LRWD1, LUC7L2, MAD1L1, MAGED2, MAP2K2, MAP2K3, MAP2K7, MATR3, MBD3, MDN1,
MED4, METTL13, MLH1, MLKL, MORF4L1, MORF4L2, MRE11, MSH2, MSH6, MTA1, MTA2, MVP, MYH9, MYO15B, NACC1, NBN, NCAPD2, NCAPG, NCAPH, NCOR1, NCOR2, NDC80, NELFB, NELFCD, NFIC,
NIBAN2, NIPBL, NOLC1, NONO, NR2C1, NR2C2AP, NR2F2, NR2F6, NSF, NSUN5, NUCLEOLIN, NUDC, NUF2, NUP153, NUP155, NUP37, OLA1, ORC2, ORC3, OXSR1, PABPC1, PABPN1, PAK1, PAK4, PARP4,
PARVA, PARVB, PAXIP1, PBRM1, PCBP2, PCF11, PDCD6IP, PDLIM7, PEBP1, PELI1, PELI2, PELP1, PFKM, PFKP, PHGDH, PICALM, PIK3R4, PKN2, PKP3, PLEC, PLK1, PLRG1, PNN, POGZ, POLD1,
POLE, POLR1C, POLR2A, POLR2E, PPP1CA, PPP2R1A, PPP2R1B, PRKAG1, PRKDC, PRPF19, PRPF40A, PRPF6, PRPF8, PSMC1, PSMC2, PSMC3, PSMC4, PSMC5, PSMC6, PSMD1, PSMD11, PSMD12, PSMD13, PSMD2, PSMD3,
PTBP1, PUF60, PUM2, PURA, PWP1, RACGAP1, RAD18, RAD21, RAD50, RAE1, RALY, RANBP2, RANGAP1, RBBP4, RBBP5, RBBP7, RBCK1, RBM10, RBM14, RBM15, RBM17, RBM39, RBM4, RBM45, RBMX,
RCOR1, RFC2, RFC3, RFC4, RFC5, RIF1, RING1, RIOK1, RNF2, ROCK2, RPL12, RPL13, RPL19, RPL22, RPL23A, RPL3, RPL31, RPL36, RPL4, RPL7A, RPL8, RPLP0, RPS14, RPS18, RPS19,
RPS25, RPS3, RPS6KA4, RPS6KB2, RTCB, RUVBL1, RUVBL2, RXRB, SART1, SCYL2, SEC23B, SEC31B, SEH1L, SEPTIN7, SEPTIN9, SETX, SF3A1, SF3A3, SF3B1, SF3B2, SF3B3, SF3B4, SFPQ, SHOC2, SHROOM3,
SMARCA2, SMARCA5, SMARCAD1, SMARCB1, SMARCC1, SMARCC2, SMARCD1, SMARCE1, SMC1A, SMC2, SMC3, SMC4, SMCHD1, SMN2, SND1, SNRNP200, SNRNP40, SNRNP70, SNRPB2, SNRPD3, SNUPN, SNW1, SPTAN1, SPTBN1, SQSTM1,
SRP19, SRP54, SRP68, SRP72, SRRM1, SRRM2, SRSF1, SRSF11, SRSF2, SRSF3, SRSF5, SRSF6, SRSF7, STAG1, SUGT1, SUPV3L1, SYMPK, SYNCRIP, TAB1, TAB2, TAF12, TAF9, TAOK1, TARDBP, TBL1XR1,
TCP1, THOC1, THOC2, THRAP3, TIAL1, TLN1, TMPO, TOX4, TRAF2, TRAF6, TRAP1, TRIM28, TRIP12, TRIP13, TRUB1, TSG101, TTK, TUBA3E, TUBA4A, TUBB, TUBB1, TUBB3, TUBB4B, TUBG1, TUBGCP2,
TUBGCP3, TUFM, TWF1, U2AF1, U2AF2, U2SURP, UBA5, UBC, UBE2M, UBE2N, UBE2Q1, UBL4A, UCHL5, UNC45A, UPF1, UPF2, USP39, USP48, VASP, VIM, VPS33B, VRK1, WAPL, WDR18, WDR33,
WDR5, WIZ, XPO6, XRCC6, XRN2, YBX3, YTHDC2, YY1, ZNF326, ZNF638
